Set: oxygen transport
Species: Homo sapiens
Database: Harmonizome dataset GO Biological Process Annotations
Description: The directed movement of oxygen (O2) into, out of or within a cell, or between cells, by means of some agent such as a transporter or pore. (Gene Ontology, GO_0015671)
Link: http://amigo.geneontology.org/amigo/term/GO:0015671
Set type: biological process
Association: gene-biological process associations from curated gene annotations
Measurement: association by literature curation

Genes (14):
- ADGB (androglobin)
- CYGB (cytoglobin)
- HBB (hemoglobin subunit beta)
- HBD (hemoglobin subunit delta)
- HBE1 (hemoglobin subunit epsilon 1)
- HBG1 (hemoglobin subunit gamma 1)
- HBG2 (hemoglobin subunit gamma 2)
- HBM (hemoglobin subunit mu)
- HBQ1 (hemoglobin subunit theta 1)
- HBZ (hemoglobin subunit zeta)
- IPCEF1 (interaction protein for cytohesin exchange factors 1)
- MB (myoglobin)
- MYC (MYC proto-oncogene, bHLH transcription factor)
- NGB (neuroglobin)
